Gene set: ductal
Species: Homo sapiens
Database: Harmonizome dataset GeneRIF Biological Term Annotations
Set type: biological term
Association: gene-biological term associations from literature-supported statements describing functions of genes
Measurement: association by literature curation

Genes (532):
ANGPT2, KRAS, QSOX1, BRSK2, MAP1LC3B, ICAM2, ECT2, KRT18, PROM1, CX3CR1, TYMP, TLR7, MCM2, SPINK1, NOL3, RBPJ, FABP5, IL10, GABARAP, RRM1, DUSP6, MAP2K4, FOXM1, PDPN, MUC17,
TLE1, PPP2R2B, HRAS, DCN, CXCL11, EZR, HMGA1, ALDH1A1, VHL, CSMD1, ROS1, PTK2, SERPINH1, REG1A, RSPO1, NECTIN4, TNFRSF10B, MRE11, GATA3, GALNT3, A1BG, CEBPA, PIM1, TGFB2, BHLHE40,
NOB1, MSLN, MTDH, EPCAM, CLDN18, ICAM1, CDKN1B, EDNRB, VMP1, NUP88, PLEKHA7, CIP2A, ZEB1, UBD, GRN, BMI1, BLTP2, SKAP2, TFF1, FGFR2, SNAI2, BUB1B, H2AX, TIMP3, DMP1,
PIK3CA, MUC7, DNMT3B, MYC, NOTCH1, LGALS1, TFAM, CDH1, ALX4, SULT1E1, STAT5A, PEBP1, CD14, FERMT2, MKNK2, CDX2, IGF2BP3, PNKD, RBM39, MAP1LC3A, H19, ITGA3, MUC5AC, GSK3B, PAK2,
ID3, PIM3, MAGEA9, TGFB1, BAX, VDR, DIRAS3, MTA1, PIWIL1, STAT3, STK11, CASP7, HDAC2, FOXD3, PLAAT4, S100A9, NEDD9, HIF1A, CLDN6, TIMP2, EIF2AK3, EPHA2, OS9, WT1, TNFSF10,
KIT, MMP2, CXCL10, MTA2, KRT75, EEF1A1, CX3CL1, TACSTD2, EPHA7, CCND1, PRKD1, MIR155, PAK4, KLK10, CYP4F2, CASP14, CHRNA7, TTK, PTHLH, PTEN, CHGA, GPER1, MIR205, AREG, TP63,
ID1, WNK2, SERPINE1, ABCG2, CCDC88A, NCOA3, MCPH1, IHH, ABCB1, BCL2L1, MMP1, LILRB2, NDUFS3, ONECUT1, CXCL9, FAP, S100A8, UBE2C, MAPK14, EPHA4, TNFRSF11B, FABP7, PKM, TLR9, LACRT,
TRPS1, CCNE1, PRKCZ, MLH1, MAD2L1, COL5A1, HYAL1, YWHAZ, MCAM, AKT1, DNMT1, PARK7, TGM2, HNRNPA2B1, CDC20, MIR143, MIR15A, CXCL8, NBN, PYCARD, NR5A2, PDX1, LAMC2, IL6, NRP2,
MECP2, EPHA1, PECAM1, DCLK1, TPM4, TRAF2, NQO1, FABP4, PDPK1, RUNX3, CTNNB1, PODXL, HOXC8, CDH17, BECN1, CCNA2, MET, LGALS3, LIMS1, TNFRSF10D, KLK6, PLAT, CLDN7, MIR196A1, BIRC7,
BRAF, SRC, MIR545, PLAU, TRIM29, AQP4, MIR10B, RHOA, ITGA5, MIR194-1, MIR197, ABO, MIR486-1, TWIST1, ALCAM, AMBRA1, SPARC, MIR21, NANOG, MUC4, CSK, MAPK3, AFAP1L2, SOCS3, CST6,
LCN2, TTR, TP53BP1, FAS, MIRLET7A1, CPEB4, MIB1, CDKN1A, THBS1, CALR, TUBG1, MSR1, LOC645468, SLC5A8, IKBKE, KRT8, ZBTB33, SLC5A5, TMPRSS2, ERBB3, TERT, CD44, GCG, MIR217, RIOK3,
CDH2, POU1F1, EPAS1, TP53, S100A7, CTCF, PTTG1, ST14, TNF, SPP1, FBXO39, PPARG, ENO1, BTF3, ITGA6, KL, MIR224, MMP10, HDAC1, SLC29A1, AURKA, HMGB1, SLC7A5, CRYAB, CEL,
MAPK8, FGF2, PTCH1, MIR135A2, C3, SOX18, PHLPP1, CFTR, DLC1, CAV1, CD151, BIRC5, CXCR4, EPOR, E2F4, SHH, CD82, BCL2, HGF, BRCA2, NMU, HMGB2, ITIH5, RUVBL1, ADAM8,
CDC25B, ATG5, BTC, ALOX15, EGFR, AKT2, WEE1, SCTR, FOXO3, TUBB3, PLK1, HLA-G, CCKBR, S100A4, MUC1, TRIM21, IDO2, CTSB, NOTCH3, ADAM9, CD24, MMP7, NEK2, WDR77, SDC3,
TRPM8, EGLN1, EPO, MIR212, MMP14, HPSE, YAP1, MIR221, SERPINF1, FASN, F2RL1, S100P, AGER, S100PBP, DNMT3A, SMAD4, NUS1, BBC3, MMP9, NDRG1, PGR, MIR192, MME, SEL1L, AKAP12,
RNF17, YY1, AHSG, FSCN1, HSP90AA1, MIR337, MEN1, KLK7, TNFSF13B, TIMP1, FUT2, MMP11, RASSF2, HOXB7, FABP2, SNAI1, HMGA2, IL22RA1, SIRT1, ARID1A, SREBF1, KLF6, MIR219A1, IGFBP7, NFKB2,
MUC16, LEP, FADD, GNAS, CTSE, XIAP, FOXC1, GHRHR, ATM, MST1R, ASPM, ACE2, DCK, PDGFA, EPHA5, FHIT, SYK, ZEB2, CD40LG, PRMT2, MIR34A, ELAVL1, VEGFA, ESRP1, ACTN4,
MKI67, L1CAM, ROBO1, H3C15, ERBB2, DMKN, PPP4C, EBAG9, PDGFRB, DYRK1B, MIR504, GPX4, SMO, CTSD, NR1H4, IL22, SEMA3A, SERPINB5, CYP19A1, KRT5, WWOX, BRCA1, ESR1, FUT3, EIF4E,
FASLG, LUM, CCR5, DPYSL3, EP300, KDM6B, FOXA1, CDKN2A, ERBB4, PTGS2, SLC2A1, CTNND1, LMX1A, GOLPH3, ANKRD30A, ILK, XRCC1, CCL2, MIR196A2, CHEK1, NRP1, MSH2, ALK, MIR194-2, AGR2,
IGF1R, CD40, CRABP2, NKX2-1, MAPK1, CASP3, INHBA, SST, ESR2, TUBA1B, VIM, MIR141, EZH2, VTCN1, FLNA, PTN, MIR302A, KLF4, NES, NACC1, ANXA8L1, SOCS1, ADAM33, CYP1B1, LGR5,
TERF2, TK1, NME1, TGFB3, AGTR1, GLI2, CCKAR, SOX9, ARG2, SERPINA1, TNFRSF10A, PTPN11, PDCD4, MDM2, MIR494, CLDN1, MIR135A1, SIX1, NFE2L2, SH3GLB1, NTSR1, MAP3K14, CSF2, CRISP3, MAP3K10,
ERG, LLGL2, F3, HDGF, CALB2, GLI1, MIR181B1
